Compound: PD170547
Species: Homo sapiens
Database: Probes & Drugs

Targets (4):
- ALOX15 (arachidonate 15-lipoxygenase): biochemical pActivity 5.72
- MAOA (monoamine oxidase A): biochemical pActivity 4.43
- LOXL2 (lysyl oxidase like 2): covalent; biochemical pActivity 6.09; cellular pActivity 6.09
- LOX (lysyl oxidase): biochemical pActivity 5.72
